Set: PMC7356262 F7
Species: Homo sapiens
Database: Enrichr library PFOCR Pathways 2023
Study: PMC7356262
Set type: genes read from a pathway figure of a published paper
Resource: https://pfocr.wikipathways.org/

Genes (21):
- TAB1 (TGF-beta activated kinase 1 (MAP3K7) binding protein 1)
- PLCG2 (phospholipase C gamma 2)
- TAB2 (TGF-beta activated kinase 1 (MAP3K7) binding protein 2)
- RELB (RELB proto-oncogene, NF-kB subunit)
- UBE2V1 (ubiquitin conjugating enzyme E2 V1)
- EGF (epidermal growth factor)
- UBE2N (ubiquitin conjugating enzyme E2 N)
- NGF (nerve growth factor)
- FADD (Fas associated via death domain)
- NLK (nemo like kinase)
- MYD88 (MYD88 innate immune signal transduction adaptor)
- NFKB2 (nuclear factor kappa B subunit 2)
- TRAF6 (TNF receptor associated factor 6)
- TIRAP (TIR domain containing adaptor protein)
- CD40 (CD40 molecule)
- LTA (lymphotoxin alpha)
- LCK (LCK proto-oncogene, Src family tyrosine kinase)
- TRADD (TNFRSF1A associated via death domain)
- TAB3 (TGF-beta activated kinase 1 (MAP3K7) binding protein 3)
- PELI1 (pellino E3 ubiquitin protein ligase 1)
- TGFA (transforming growth factor alpha)
